regulation of developmental vegetative growth
Arabidopsis thaliana, Gene Ontology annotations

Any process that modulates the frequency, rate or extent of developmental vegetative growth.

Identifier: GO:1905613
Parent terms: is a regulation of developmental growth
Regulates: regulates developmental vegetative growth
Child terms with annotated genes: negative regulation of developmental vegetative growth (4); positive regulation of developmental vegetative growth (2)
Aspect: biological process
Evidence codes: IMP mutant phenotype

Shown not to apply (2):
GAI, RGA1

Further genes annotated to more specific terms (5):
AT4G20350 AT5G08520 AT5G66815 GAI RGA1
